hematopoietic stem cell migration to bone marrow
Macaca mulatta, Gene Ontology annotations

The orderly movement of a hematopoietic stem cell into the bone marrow, and its subsequent positioning within defined functional compartments in that microenvironment. A hematopoietic stem cell is a cell from which all cells of the lymphoid and myeloid lineages develop, including blood cells and cells of the immune system.

Identifier: GO:0097241
Synonyms: hemopoietic stem cell migration to bone marrow
Parent terms: is a hematopoietic stem cell migration
Aspect: biological process
Evidence codes: IEA electronic annotation; ISS sequence or structural similarity

Genes annotated directly (3):
- GAS6 (growth arrest specific 6): involved in, IEA; ISS
- JAM2 (junctional adhesion molecule 2): involved in, IEA
- JAM3 (junctional adhesion molecule 3): involved in, IEA
